# hsa05410 Hypertrophic cardiomyopathy HCM

Organism: Homo sapiens
Source: miEAA, miRWalk Pathways mature

microRNAs (109):
hsa-let-7a-5p hsa-let-7b-5p hsa-let-7c-5p hsa-let-7d-5p hsa-let-7e-5p hsa-let-7f-5p hsa-miR-1-3p hsa-miR-100-5p hsa-miR-103a-3p hsa-miR-10a-5p hsa-miR-10b-5p hsa-miR-1180-3p hsa-miR-122-5p hsa-miR-1226-3p hsa-miR-1227-3p hsa-miR-1229-3p hsa-miR-124-3p hsa-miR-125a-5p hsa-miR-125b-5p hsa-miR-128-3p hsa-miR-1295a hsa-miR-1303 hsa-miR-1307-3p hsa-miR-130b-3p hsa-miR-133a-3p
hsa-miR-141-3p hsa-miR-142-3p hsa-miR-145-5p hsa-miR-148b-3p hsa-miR-149-5p hsa-miR-155-5p hsa-miR-15b-5p hsa-miR-16-5p hsa-miR-17-5p hsa-miR-182-5p hsa-miR-183-5p hsa-miR-186-5p hsa-miR-18a-3p hsa-miR-192-5p hsa-miR-193b-3p hsa-miR-194-5p hsa-miR-196a-5p hsa-miR-196b-5p hsa-miR-197-3p hsa-miR-19a-3p hsa-miR-19b-1-5p hsa-miR-19b-3p hsa-miR-203a-3p hsa-miR-204-5p hsa-miR-21-5p
hsa-miR-215-5p hsa-miR-221-3p hsa-miR-222-3p hsa-miR-24-3p hsa-miR-25-3p hsa-miR-26a-5p hsa-miR-26b-5p hsa-miR-27a-3p hsa-miR-28-5p hsa-miR-296-3p hsa-miR-29a-3p hsa-miR-29b-3p hsa-miR-29c-3p hsa-miR-30a-5p hsa-miR-30c-5p hsa-miR-30e-5p hsa-mir-31 hsa-miR-31-5p hsa-miR-3176 hsa-miR-32-5p hsa-miR-320a-3p hsa-miR-324-5p hsa-miR-326 hsa-miR-331-3p hsa-miR-335-5p
hsa-miR-340-5p hsa-miR-342-3p hsa-miR-34a-5p hsa-miR-361-5p hsa-miR-365a-3p hsa-miR-375-3p hsa-miR-378a-3p hsa-miR-423-5p hsa-miR-455-3p hsa-miR-484 hsa-miR-590-3p hsa-miR-615-3p hsa-miR-633 hsa-miR-644a hsa-miR-652-3p hsa-miR-671-5p hsa-miR-7-5p hsa-miR-744-5p hsa-miR-769-3p hsa-miR-769-5p hsa-miR-877-3p hsa-miR-877-5p hsa-miR-9-3p hsa-miR-9-5p hsa-miR-92a-3p
hsa-miR-92b-5p hsa-miR-93-3p hsa-miR-93-5p hsa-miR-935 hsa-miR-940 hsa-miR-98-5p hsa-miR-99a-5p hsa-miR-99b-3p hsa-miR-99b-5p
